mitotic recombination-dependent replication fork processing
Xenopus laevis, Gene Ontology annotations

Replication fork processing that includes recombination between DNA near the arrested fork and homologous sequences. Proteins involved in homologous recombination are required for replication restart.

Identifier: GO:1990426
Synonyms: homologous recombination-dependent replication fork processing; mitotic recombination involved in collapsed replication fork processing; mitotic recombination involved in recovery from replication fork arrest; mitotic recombination involved in recovery from replication fork stalling
Parent terms: is a replication fork processing; is a mitotic DNA replication maintenance of fidelity
Aspect: biological process
Evidence codes: IEA electronic annotation

Genes annotated directly (2):
- rad51.S (RAD51 recombinase S homeolog): acts upstream of or within, IEA
- rad51.L (RAD51 recombinase L homeolog): acts upstream of or within, IEA
